Relations of Homo sapiens PRSS3P2 in curated interaction databases, through Pathway Commons

PRSS3P2 interacts with ALB (IntAct/BioGRID) [PMID 15174051]; BTF3 (BioGRID) [PMID 33644029]; CFTR (IntAct) [PMID 31324722]; FOLR1 (BioGRID) [PMID 34185411]; MAPT (IntAct) [PMID 35063084]; SPDL1 (BioGRID) [PMID 30258100]; TRIM67 (BioGRID) [PMID 36215168]; ZRANB1 (BioGRID) [PMID 35944360].